Organism: Homo sapiens
Source: miEAA, miRPathDB GO Biological process mature

microRNAs (31):
- hsa-let-7b-5p
- hsa-miR-100-5p
- hsa-miR-103a-3p
- hsa-miR-106b-5p
- hsa-miR-141-3p
- hsa-miR-155-5p
- hsa-miR-15a-5p
- hsa-miR-15b-5p
- hsa-miR-16-5p
- hsa-miR-17-5p
- hsa-miR-183-5p
- hsa-miR-18a-5p
- hsa-miR-195-5p
- hsa-miR-200a-3p
- hsa-miR-20a-5p
- hsa-miR-20b-5p
- hsa-miR-21-5p
- hsa-miR-214-3p
- hsa-miR-26a-5p
- hsa-miR-376a-5p
- hsa-miR-424-5p
- hsa-miR-497-5p
- hsa-miR-503-5p
- hsa-miR-519d-3p
- hsa-miR-543
- hsa-miR-615-3p
- hsa-miR-625-3p
- hsa-miR-646
- hsa-miR-6838-5p
- hsa-miR-92a-3p
- hsa-miR-93-5p

microRNA set: modification-dependent protein catabolic process
